Organism: Homo sapiens
Source: ChEA3, ARCHS4 co-expression library
Content: the 300 genes whose expression follows the factor's most closely across public RNA-seq samples

Co-expressed genes (300):
DYNLL1P4 STK38 ZNF184 ANKZF1 EEF1DP4 PCMTD1P3 MAPRE1 SLC25A26 PTAR1 PRIMPOL RPL23AP20 TRAV38-2DV8 RBM48 ZNF347 PPIAP1 FAM197Y7 PPIAP30 BLOC1S3 RPL21P47 IGFL4 BBX IFITM4P ARHGAP15 CASP16P GADL1
BANF2 ZNF713 ZNF175 RPL21P103 SIGLEC11 U2AF2 LSM12P1 TRBV29-1 MAP3K13 NXNL2 ZNF451 RPL9P31 PCMTD1 DNAJA1P3 DNAJA1P2 GMPR2 EIF4BP3 IGHVIII-13-1 SYTL1 CLEC2D THAP6 CFAP92 NPRL2 EIF4G1 EIF4BP2
TARDBP RPL21P127 LHFPL5 KLRD1 GNB1 GANAB NACC1 FAM221A BAG6 NFE2L1 CATSPERG ATXN7L3 PRPF19 HDGF PRRC2A CD5 SLC26A8 CYP3A43 RBM19 GOLGA6L1 ZBTB8B TRAF7 KCNV1 PRKCSH HNRNPL
NELFB OR7D2 ZDHHC15 ARF3 ZNF774 EIF4BP7 ZC3H7B MINK1 MAS1 TAOK2 UPF1 SLC52A1 PDCD6IPP2 MDS2 CDC42BPB ATXN2 RAD23B CAPNS1 OLA1P3 MARCKSL1P2 RPL21P6 LRRC59 NR2C2AP PPIAP3 HNRNPUL1
KDM5C ZNF37BP INTS1 TCF23 ZNF674 TRIM28 NOP9 DVL1 INPPL1 ZNF568 WBP1LP10 MORN3 UQCRHL ZNF519 ZNF726 GLB1L3 LRRC37B CLUH HDLBP LMNB2 BLTP2 MOGS CENPB VARS1 WTIP
KIR3DX1 EEF2 LARP1 SZRD1 PTPA CHMP4B CARM1 FBXO48 SCAF1 EIF4BP6 CDKL3 PGBD4 SCRIB ZNF793 MGAT4B TEX9 PCDHA4 ZNF99 SMG5 ATN1 PKM RP1L1 LRIG2 FAM168B PLIN5
SSRP1 APH1A UBE2D4 DAZAP1 TMEM213 TMEM266 NPFFR1 SLC36A2 OTUD6A EFCAB6 PRSS30P ACTN4 FBXL19 KIAA2012 NMTRS-TGA3-1 IGHD1-1 IGHD1-14 IGHD1-20 IGHD1-26 IGHD1-7 IGHD1OR15-1A IGHD1OR15-1B IGHD2-21 IGHD4-11 IGHD4-17
IGHD4-23 IGHD4-4 IGHD4OR15-4A IGHD4OR15-4B IGHD5-12 IGHD5-18 IGHD5-24 IGHD5-5 IGHD5OR15-5A IGHD5OR15-5B IGHD6-13 IGHD6-19 IGHD6-25 IGHD6-6 IGHD7-27 IGHVIII-22-2 TRBD1 TRDD1 TRDD2 TRDD3 TRIM60P10Y ELOCP4 PTMAP4 CCDC122 CCDC150
CIC OSGIN2 DNTTIP1 IGHD3OR15-3A IGHD3OR15-3B TSPY21P ELOCP13 NAE1 KRTAP5-14P LZTS2 YWHAEP2 AP4S1 GCN1 RPL21P5 SREBF2 ZNF101 CA5A MYL12BP3 SMIM31 EIF3B LRRC36 CNOT12 CYP46A1 PRKACA DMC1
ABL1 RNFT2 MLLT1 ANKRD52 TSPY16P IRAK1 POU5F2 MYO1C HNRNPAB MTND3P3 SBF1 MAZ IGHD2OR15-2A IGHD2OR15-2B FAM120A YBX1 ZNF157 HNRNPUL2 CCDC30 UBTF EIF3EP2 CSNK1G2 SFXN2 BCO2 MED18
HIRA RBMY2EP EPPIN USP5 ZNF292 PCDHGA8 EEF1DP1 ELOCP9 TMEM259 CDY8P RANGAP1 SIT1 ZNF891 SLC4A2 RAB1B GALR1 FAM197Y3 TXNP4 TERB1 HELB STK33 RPL21P39 LAMP1 CA5B MPRIP
COX18 CFAP69 P4HB SLC39A7 AKT1 SKI ZNF487 IPO7 PTPN23 RAB35 ZNF554 UBE2M ASPA KPNB1 CTDNEP1 SLFN12L REPIN1 HCAR1 SEPTIN9 HRH4 FUT2 MTND3P20 SMG1P2 ARHGDIA RPL21P71

Transcription factor: ZNF564 (zinc finger protein 564)
